# ZNF76 (zinc finger protein 76)

Organism: Homo sapiens
Source: ChEA3 tissue library, circulatory
Content: genes co-expressed with the factor in samples of this tissue

Co-expressed genes (300):
CPSF1, TMEM94, ANAPC2, PTOV1, SGSM3, XRCC1, CDH24, DGKZ, ZNF775, SGSM2, PRKAR1B, WDR6, RAB11FIP3, WDR24, ZFTRAF1, ZNF428, FAAP100, NME3, SNRNP70, SAMD10, MPND, HSD17B14, AKAP8L, ZNF524, TYK2,
MINK1, CCDC106, BTBD2, CLCN7, RNPEPL1, ABHD17A, NISCH, PLD2, HSF1, SSBP4, PPT2, NHSL3, MED24, SCRN2, HDAC10, MAPK12, MVB12A, RNF208, ARRDC1, ZNF358, USP21, TM7SF2, STARD3, PNPLA6, ZFYVE19,
ZNF687, C20orf96, PPOX, TRMT2A, TSC2, WBP1, TAB1, GGA3, TEPSIN, FCSK, PACS2, ZNF219, GPS1, SGSH, WASH2P, DNAJC4, TAFAZZIN, UCKL1, TAF6L, EML3, HDAC7, CROCC, CASKIN2, GPR162, CDK5RAP3,
WDTC1, KAT2A, MAP3K11, SH2B1, SLC12A9, MEN1, TMEM259, THEM6, C14orf93, FZR1, CCDC61, NPEPL1, SPATA20, MED16, SLC25A35, PLCG1, CSNK1G2, GAS2L1, TAF1C, JMJD7, SHARPIN, FAM171A2, GRK2, TCEA2, VPS28,
SH3GLB2, RHPN1, IL17RC, FHOD1, CACFD1, ZNF768, ZBTB45, ZNF575, FDXR, TRIM47, EFNA4, AGAP3, ANO8, BBC3, PLCD3, PIDD1, TMEM79, ZMIZ2, ZDHHC8, JUP, SLC25A6, MCRIP1, DYRK1B, SPPL2B, RXRB,
PSKH1, ULK1, NUDT14, RGS19, ZNF446, SYNGR2, PIGQ, ZNF282, OGFOD2, OPRL1, ELMO3, SELENOO, SIPA1, NINL, RABL6, KLC4, GORASP1, MXD4, INTS11, MIF4GD, MST1, INPPL1, CHMP6, CHADL, EGLN2,
SLC9A5, HCN3, ARVCF, MED25, SAXO4, PWWP2B, FBXL19, GNB3, RP11-274B21.3, CORO1B, NOP53, RUSC1, TAOK2, MATCAP1, SYMPK, TRAF7, PNKP, NEURL4, SIRT3, PEX10, FRAT1, TMEM25, RABEP2, LTB4R2, BAG6,
FOXO6, SLC45A3, SF3A2, MAN2C1, POLL, AC002398.9, ATP6AP1, DGCR2, PRR14, DTNB, MBOAT7, ZNF513, XAB2, CCDC85B, MYL6B, NAA80, PLXNB3, MTA1, ROM1, SLC25A29, TRABD, ARMC7, HACL2, FASTK, SLC37A4,
FBXO10, SLC33A2, PCNX3, CACNB3, ZNF74, TSPAN9, MAP2K2, AMDHD2, FO538757.1, BORCS6, DELE1, TOP3B, RITA1, AC004951.5, DEAF1, TNK2, DUS1L, ZNF580, DUSP8P5, TRAPPC9, ENGASE, EPN1, NTHL1, PGAP6, PPP1R37,
ZBTB17, HSPA12B, LLGL1, NAT14, CTNS, SHKBP1, ATXN7L3, PPP1R35, TECPR1, FIGNL2, CYTH2, MTMR9LP, USF2, CLEC4GP1, ZBTB22, HS1BP3, MARK4, COASY, ABHD8, SNORC, ZNF512B, ZMYM3, PPP6R2, WFS1, AK1,
EFNA3, AP2A2, WBP2, NAPRT, CLSTN3, CLDN15, CUEDC2, MLST8, NDOR1, HES7, MAP2K7, ZNF771, UBALD1, ADAT3, FAM167B, MVB12B, TBC1D17, GRN, ZNF692, TBC1D13, CEP131, PLEKHG4, SLC16A11, RALGDS, TUBGCP6,
TUBG2, SPHK2, ZNF784, VPS9D1, NELFB, PLEKHG5, POLRMT, ZNF205, ARAP3, RGL2, OXCT2, PCGF2, SLC45A1, RNF123, PYCR2, INPP5K, HSD17B8, TMEM150A, ATG4B, NAA40, ARL2, VILL, RNF44, UBTD1, SUOX
